Organism: Homo sapiens
Source: ChEA3 tissue library, other lower GI
Content: genes co-expressed with the factor in samples of this tissue

Co-expressed genes (300):
ZNF354C, SMARCAD1, ZFP1, MIB1, ZBTB33, ATF2, NEDD1, BCLAF1, TIGD7, HAUS6, SMARCA5, CHML, MANEA, HECTD2, FRS2, IPO11, G2E3, PTAR1, PRMT3, TOP2B, ZNF146, ZNF17, ZBTB41, WDR36, GABPA,
LIN9, GNPDA2, DCLRE1A, POT1, ZNF300, RMP64, TMEM106B, ASF1A, SUV39H2, XPO1, EPM2AIP1, ZNF260, UBA6, ZDHHC17, IMPACT, ZNF25, RNF139, EFCAB7, ZNF441, MTX3, ZNF12, SMAD5, CASD1, CEP85L, MATR3,
SLC39A10, CCNJ, RBM26, INTS2, G3BP1, DCUN1D4, SMAD4, SAMTOR, TAS2R20, CPSF6, SP3, ALG10B, PRKD3, ZNF780B, RCBTB2, MEX3C, CENPI, FKTN, INTS6L, ZNF510, TRAPPC13, SOCS4, ZFP28, TRIM33, RB1,
SENP6, ERI1, GPR180, TOPBP1, FBXO11, SMIM13, DNA2, ELMOD2, CRYZP1, TRIM23, MARCHF7, FAM13B, RBBP9, ERGIC2, BMI1, ZBTB44, TASOR, YTHDC2, MAP3K7, ZNF107, RBM27, OSBPL8, ZNF92, MFAP3, DZIP3,
ZNF627, LTN1, OXR1, ZNF180, DCAF17, RANBP6, HLTF, AGPS, TNPO1, SLC25A40, ATAD1, FBXO3, SMC6, FIGNL1, RPRD1A, ZNF41, ZNF24, TRUB1, TAS2R14, ZMYM1, RNF138, CHIC1, KLHL7, UBE3A, TIA1,
TMEM184C, LEMD3, LATS1, CCDC14, FUBP1, PLEKHA8, ZNF624, ETAA1, PTPN4, CGGBP1, MBTD1, XPO4, NUP54, HSPA13, SNX14, MSL2, TMED8, ABCA11P, ABCE1, LNPEP, ZNF420, CCNT1, ZNF181, ZNF644, DCUN1D1,
ZNF678, CEP120, RCHY1, EXOC5, ATP11C, CNOT6, RBAK, ZFP62, ZNF709, QSER1, C18orf54, SIRT1, QKI, RC3H1, GTF2A1, GMPS, NHLRC2, SLC25A36, TMEM168, LRRC40, CLOCK, NFYB, TAF5, ZFAND4, TENT2,
ZNF84, SLC35A5, ZBTB11, ZXDB, CBFB, ZNF736, PCNX4, MAP4K3, PPIP5K2, FBXO30, PTBP2, MINDY3, CNOT7, DCK, HCFC2, ZNF112, MAPK8, DDX6, NAP1L3, ZMYM2, SP4, NUDT21, EPC2, ZNF117, GPBP1,
ZBED8, TMTC3, PRKCI, LIN54, VPS54, TUBE1, PURB, AC008914.1, ZNF770, NUFIP2, SYNCRIP, GULP1, GTF3C3, RASA1, KATNAL1, SFPQ, AKAP11, USP37, PAXBP1, PLK4, BIRC2, APPL1, CAPN7, GUF1, LZTFL1,
BRAF, HACE1, TAF1A, HS2ST1, SNX13, THOC1, SLC30A9, FASTKD2, CAMSAP2, NDC1, ZFYVE16, TMEM170B, REST, WDR26, MSH2, CBR4, MAP3K2, IPO7, SOS1, YOD1, WDR35, DIMT1, RFX3, CDH12P2, NUP58,
BNIP2, AGL, GEN1, GXYLT1, ZNF148, KTN1, ZBTB6, POLR2B, SLC30A6, YES1, USP33, MFN1, CCNC, NFYA, IFT80, LANCL1, CPNE3, SCYL2, TRNT1, PABPC4L, ZNF33A, APLF, PYGO1, RAB11FIP2, USPL1,
TRMT1L, DNAJB14, FAM76B, DMTF1, NMD3, FNBP1L, TADA1, NAA16, TMEM123, ZBTB26, PPP2R5E, VN1R108P, KLHL9, PDE6C, NXT2, C2CD5, PAIP1, DESI2, MYEF2, RPE, PDIK1L, FAR1, ALG6, APPBP2, CANX

Transcription factor: ZNF184 (zinc finger protein 184)
